Organism: Arabidopsis thaliana
Source: Plant Cistrome DAP-seq (O'Malley et al. 2016) (part 1 of 3)
Assay: DAP-seq on native, methylated leaf genomic DNA
Peaks: 19546
Target rule: peak summit from 1,000 bp upstream to 200 bp downstream of the gene start

Genes with a peak near their start (6738):
2-Cys Prx B, 3xHMG-box1, 3xHMG-box2, 4CL8, 5PTase12, A/N-InvF, AACT1, AAE1, AAE12, AAE14, AAP8, AARE, AAT, ABA2, ABAP1, ABCB1, ABCB15, ABCB16, ABCB20, ABCB21, ABCB22, ABCB23, ABCB9, ABCC7, ABCD2,
ABCE1, ABCE2, ABCE3, ABCF1, ABCG12, ABCG19, ABCG21, ABCG27, ABCG31, ABCG32, ABCG41, ABCG5, ABCI15, ABCI16, ABCI17, ABCI18, ABCI19, ABCI20, ABCI21, ABF1, ABI4, ABO5, ABR1, ACA4, ACA7,
ACA8, ACBP1, ACBP4, ACBP5, ACD1-LIKE, ACD11, ACD32.1, ACHT2, ACHT3, ACHT4, ACO1, ACR1, ACR11, ACR3, ACR7, ACR9, ACS10, ACS5, ACS8, ACS9, ACT7, ACX4, ACYB-2, ADA2A, ADF6,
ADG1, ADH1, ADK, ADK1, ADR1-L1, ADR1-L2, ADS2, ADSS, ADT1, ADT2, AFH1, AFH14, AFP2, AGC1.5, AGD5, AGD6, AGF1, AGG3, AGL14, AGL15, AGL24, AGL28, AGL30, AGL31, AGL58,
AGL65, AGL67, AGL71, AGL75, AGL93, AGL94, AGL97, AGL98, AGL99, AGO1, AGO10, AGO2, AGO5, AGP16, AGP17, AGP18, AGP23, AGP30, AGP4, AGP5, AGP6, AGT2, AGT3, AGY1, AHG1,
AHG2, AHP5, AIG2L, AIP2, AIRP1, AIRP2, AK-LYS1, AKINBETA1, AKN2, AKR2, AKR4C10, AKR4C8, AKRP, AlaAT1, ALAAT2, ALC, ALDH22A1, ALDH5F1, ALE2, ALF4, ALG12, ALG3, ALIS5, ALKBH2, ALMT9,
ALPHA-VPE, ALS3, AMK2, AMP1, AMR1, AMT1;1, AMT1;3, AN, ANT, ANT1, AOC3, AOR, AP4.3A, APC1, APC3, APC4, APC6, APC7, APE1, APG10, APG3, APG8A, APK2B, APL, APO1,
APR2, APRL4, APTX, APX3, APX6, AR401, ARA-2, ARC5, ARCK1, ARF1, ARF10, ARF16, ARF17, ARF18, ARF1A1C, ARF6, ARFA1B, ARI8, ARIA, ARL1, ARLA1C, ARP6, ARR3, ARR6, ARR7,
ArRABA1h, ARSK1, ASA2, ASF1B, ASG3, ASG4, ASHR2, ASIL2, ASL9, ASN1, ASP1, AT-IE, AT-P4H-1, At17.1, AT1G01180, AT1G01210, AT1G01230, AT1G01250, AT1G01350, AT1G01390, AT1G01440, AT1G01448, AT1G01453, AT1G01471, AT1G01570,
AT1G01760, AT1G01770, AT1G01810, AT1G01870, AT1G01910, AT1G01920, AT1G01930, AT1G01940, AT1G01970, AT1G01990, AT1G02070, AT1G02160, AT1G02180, AT1G02190, AT1G02270, AT1G02305, AT1G02350, AT1G02370, AT1G02380, AT1G02405, AT1G02410, AT1G02540, AT1G02550, AT1G02610, AT1G02620,
AT1G02710, AT1G02813, AT1G02890, AT1G02960, AT1G02965, AT1G03020, AT1G03022, AT1G03150, AT1G03220, AT1G03260, AT1G03270, AT1G03280, AT1G03350, AT1G03520, AT1G03560, AT1G03620, AT1G03730, AT1G03910, AT1G04140, AT1G04171, AT1G04200, AT1G04340, AT1G04350, AT1G04360, AT1G04390,
AT1G04430, AT1G04445, AT1G04560, AT1G04670, AT1G04684, AT1G04770, AT1G04778, AT1G04810, AT1G04830, AT1G04850, AT1G04910, AT1G04930, AT1G04945, AT1G04970, AT1G05040, AT1G05080, AT1G05120, AT1G05136, AT1G05140, AT1G05280, AT1G05350, AT1G05380, AT1G05562, AT1G05730, AT1G05740,
AT1G05770, AT1G05780, AT1G05860, AT1G05950, AT1G05960, AT1G05980, AT1G06000, AT1G06002, AT1G06010, AT1G06020, AT1G06135, AT1G06148, AT1G06265, AT1G06270, AT1G06330, AT1G06590, AT1G06610, AT1G06640, AT1G06650, AT1G06720, AT1G06730, AT1G06750, AT1G06840, AT1G06880, AT1G06923,
AT1G06960, AT1G07020, AT1G07030, AT1G07070, AT1G07119, AT1G07128, AT1G07160, AT1G07170, AT1G07270, AT1G07310, AT1G07476, AT1G07500, AT1G07728, AT1G07795, AT1G07840, AT1G07870, AT1G07901, AT1G08005, AT1G08110, AT1G08165, AT1G08170, AT1G08210, AT1G08270, AT1G08280, AT1G08390,
AT1G08400, AT1G08410, AT1G08530, AT1G08710, AT1G08760, AT1G08845, AT1G08870, AT1G08890, AT1G08950, AT1G09150, AT1G09280, AT1G09390, AT1G09460, AT1G09483, AT1G09575, AT1G09580, AT1G09730, AT1G09750, AT1G09794, AT1G09870, AT1G09920, AT1G09995, AT1G10090, AT1G10320, AT1G10330,
AT1G10400, AT1G10490, AT1G10530, AT1G10585, AT1G10610, AT1G10657, AT1G10690, AT1G10747, AT1G10770, AT1G10865, AT1G10980, AT1G11010, AT1G11020, AT1G11100, AT1G11110, AT1G11125, AT1G11220, AT1G11230, AT1G11240, AT1G11380, AT1G11390, AT1G11540, AT1G11550, AT1G11560, AT1G11572,
AT1G11630, AT1G11640, AT1G11740, AT1G11765, AT1G11785, AT1G11820, AT1G11850, AT1G11930, AT1G11940, AT1G11960, AT1G12000, AT1G12030, AT1G12130, AT1G12150, AT1G12160, AT1G12230, AT1G12310, AT1G12390, AT1G12411, AT1G12423, AT1G12440, AT1G12470, AT1G12500, AT1G12760, AT1G12775,
AT1G12870, AT1G12890, AT1G12960, AT1G12990, AT1G13350, AT1G13370, AT1G13390, AT1G13490, AT1G13608, AT1G13610, AT1G13755, AT1G13780, AT1G13820, AT1G13910, AT1G13930, AT1G14205, AT1G14225, AT1G14345, AT1G14450, AT1G14590, AT1G14640, AT1G14670, AT1G14680, AT1G14686, AT1G14780,
AT1G14930, AT1G14940, AT1G14970, AT1G15140, AT1G15150, AT1G15165, AT1G15170, AT1G15230, AT1G15240, AT1G15320, AT1G15330, AT1G15385, AT1G15400, AT1G15530, AT1G15540, AT1G15590, AT1G15772, AT1G15800, AT1G15810, AT1G15825, AT1G15830, AT1G15850, AT1G15860, AT1G15870, AT1G15900,
AT1G15940, AT1G15970, AT1G16020, AT1G16022, AT1G16025, AT1G16040, AT1G16210, AT1G16220, AT1G16445, AT1G16450, AT1G16480, AT1G16489, AT1G16500, AT1G16520, AT1G16650, AT1G16680, AT1G16690, AT1G16705, AT1G16750, AT1G16800, AT1G16840, AT1G16850, AT1G16930, AT1G17090, AT1G17150,
AT1G17350, AT1G17520, AT1G17545, AT1G17615, AT1G17620, AT1G17630, AT1G17670, AT1G18180, AT1G18210, AT1G18265, AT1G18270, AT1G18280, AT1G18382, AT1G18415, AT1G18430, AT1G18440, AT1G18460, AT1G18486, AT1G18490, AT1G18560, AT1G18680, AT1G18745, AT1G18940, AT1G19110, AT1G19140,
AT1G19160, AT1G19190, AT1G19200, AT1G19230, AT1G19290, AT1G19310, AT1G19400, AT1G19410, AT1G19470, AT1G19490, AT1G19500, AT1G19530, AT1G19540, AT1G19680, AT1G19835, AT1G19900, AT1G19960, AT1G19970, AT1G19980, AT1G20070, AT1G20100, AT1G20110, AT1G20132, AT1G20150, AT1G20270,
AT1G20280, AT1G20290, AT1G20370, AT1G20460, AT1G20480, AT1G20490, AT1G20530, AT1G20580, AT1G20720, AT1G20823, AT1G20880, AT1G20967, AT1G21010, AT1G21050, AT1G21060, AT1G21160, AT1G21327, AT1G21350, AT1G21380, AT1G21440, AT1G21470, AT1G21480, AT1G21528, AT1G21540, AT1G21550,
AT1G21560, AT1G21610, AT1G21660, AT1G21670, AT1G21680, AT1G21770, AT1G21790, AT1G21975, AT1G22040, AT1G22065, AT1G22160, AT1G22200, AT1G22270, AT1G22410, AT1G22470, AT1G22610, AT1G22700, AT1G22720, AT1G22730, AT1G22750, AT1G22830, AT1G22890, AT1G22960, AT1G22980, AT1G23030,
AT1G23074, AT1G23100, AT1G23110, AT1G23160, AT1G23170, AT1G23180, AT1G23201, AT1G23220, AT1G23250, AT1G23270, AT1G23300, AT1G23390, AT1G23410, AT1G23560, AT1G23600, AT1G23610, AT1G23660, AT1G23750, AT1G23830, AT1G23970, AT1G23980, AT1G24130, AT1G24148, AT1G24160, AT1G24265,
AT1G24290, AT1G24320, AT1G24330, AT1G24350, AT1G24420, AT1G24510, AT1G24577, AT1G24600, AT1G25275, AT1G25300, AT1G25320, AT1G25360, AT1G25370, AT1G25400, AT1G25420, AT1G25422, AT1G25682, AT1G26100, AT1G26160, AT1G26200, AT1G26250, AT1G26290, AT1G26450, AT1G26490, AT1G26500,
AT1G26590, AT1G26610, AT1G26640, AT1G26650, AT1G26660, AT1G26762, AT1G27000, AT1G27050, AT1G27060, AT1G27090, AT1G27120, AT1G27135, AT1G27150, AT1G27210, AT1G27213, AT1G27400, AT1G27470, AT1G27480, AT1G27710, AT1G27750, AT1G27880, AT1G27890, AT1G27990, AT1G28100, AT1G28140,
AT1G28250, AT1G28530, AT1G28540, AT1G28570, AT1G28610, AT1G28650, AT1G28680, AT1G28685, AT1G28690, AT1G28815, AT1G29030, AT1G29041, AT1G29250, AT1G29270, AT1G29290, AT1G29470, AT1G29530, AT1G29540, AT1G29640, AT1G29660, AT1G29670, AT1G29720, AT1G29790, AT1G30130, AT1G30200,
AT1G30250, AT1G30260, AT1G30475, AT1G30730, AT1G30800, AT1G30870, AT1G31050, AT1G31150, AT1G31163, AT1G31175, AT1G31240, AT1G31410, AT1G31490, AT1G31720, AT1G31730, AT1G31760, AT1G31780, AT1G31790, AT1G31835, AT1G31840, AT1G31870, AT1G32172, AT1G32290, AT1G32410, AT1G32530,
AT1G32730, AT1G32860, AT1G32928, AT1G33170, AT1G33250, AT1G33260, AT1G33265, AT1G33290, AT1G33330, AT1G33530, AT1G33925, AT1G34020, AT1G34095, AT1G34110, AT1G34150, AT1G34160, AT1G34220, AT1G34315, AT1G34580, AT1G34630, AT1G35180, AT1G35181, AT1G35420, AT1G35430, AT1G35500,
AT1G35550, AT1G35560, AT1G35610, AT1G35625, AT1G35830, AT1G35890, AT1G36050, AT1G36070, AT1G36095, AT1G36150, AT1G36640, AT1G36675, AT1G36730, AT1G36732, AT1G42480, AT1G43580, AT1G43666, AT1G44414, AT1G44770, AT1G44780, AT1G44790, AT1G44920, AT1G44960, AT1G44990, AT1G45010,
AT1G45110, AT1G45160, AT1G45165, AT1G45234, AT1G45236, AT1G45248, AT1G45688, AT1G47271, AT1G47340, AT1G47390, AT1G47497, AT1G47530, AT1G47655, AT1G48160, AT1G48170, AT1G48325, AT1G48330, AT1G48450, AT1G48550, AT1G48560, AT1G48580, AT1G48590, AT1G48650, AT1G48690, AT1G48698,
AT1G48740, AT1G48750, AT1G48870, AT1G48950, AT1G48980, AT1G48990, AT1G49140, AT1G49150, AT1G49170, AT1G49250, AT1G49280, AT1G49380, AT1G49390, AT1G49460, AT1G49610, AT1G49730, AT1G49740, AT1G49750, AT1G49850, AT1G50040, AT1G50270, AT1G50290, AT1G50380, AT1G50390, AT1G50400,
AT1G50440, AT1G50450, AT1G50910, AT1G50920, AT1G50980, AT1G51090, AT1G51130, AT1G51310, AT1G51370, AT1G51380, AT1G51405, AT1G51410, AT1G51440, AT1G51550, AT1G51560, AT1G51570, AT1G51580, AT1G51720, AT1G51820, AT1G51823, AT1G51840, AT1G52191, AT1G52320, AT1G52325, AT1G52342,
AT1G52390, AT1G52415, AT1G52510, AT1G52630, AT1G52660, AT1G52680, AT1G52710, AT1G52720, AT1G52750, AT1G52860, AT1G53010, AT1G53060, AT1G53080, AT1G53200, AT1G53210, AT1G53250, AT1G53345, AT1G53350, AT1G53400, AT1G53530, AT1G53542, AT1G53550, AT1G53560, AT1G53633, AT1G53635,
AT1G53640, AT1G53705, AT1G53760, AT1G53780, AT1G53785, AT1G53815, AT1G53820, AT1G54050, AT1G54070, AT1G54215, AT1G54260, AT1G54290, AT1G54300, AT1G54410, AT1G54420, AT1G54500, AT1G54520, AT1G54575, AT1G54670, AT1G54700, AT1G54890, AT1G54920, AT1G54930, AT1G55000, AT1G55030,
AT1G55040, AT1G55090, AT1G55152, AT1G55160, AT1G55210, AT1G55220, AT1G55265, AT1G55365, AT1G55546, AT1G55615, AT1G55625, AT1G55630, AT1G55820, AT1G55880, AT1G55890, AT1G55950, AT1G56020, AT1G56060, AT1G56080, AT1G56085, AT1G56130, AT1G56180, AT1G56270, AT1G56385, AT1G56423,
AT1G56540, AT1G56660, AT1G57610, AT1G57613, AT1G57630, AT1G58037, AT1G58235, AT1G58590, AT1G59550, AT1G59630, AT1G59690, AT1G59710, AT1G59833, AT1G59835, AT1G59885, AT1G59910, AT1G59960, AT1G59970, AT1G60080, AT1G60200, AT1G60230, AT1G60380, AT1G60505, AT1G60525, AT1G60545,
AT1G60610, AT1G60750, AT1G60840, AT1G60900, AT1G61065, AT1G61260, AT1G61400, AT1G61420, AT1G61440, AT1G61450, AT1G61475, AT1G61575, AT1G61590, AT1G61620, AT1G61750, AT1G61770, AT1G61780, AT1G61850, AT1G61920, AT1G61980, AT1G62010, AT1G62050, AT1G62130, AT1G62181, AT1G62301,
AT1G62330, AT1G62333, AT1G62422, AT1G62450, AT1G62490, AT1G62730, AT1G62780, AT1G62790, AT1G62820, AT1G62970, AT1G62975, AT1G63080, AT1G63230, AT1G63240, AT1G63280, AT1G63300, AT1G63310, AT1G63535, AT1G63540, AT1G63630, AT1G63980, AT1G64100, AT1G64140, AT1G64142, AT1G64255,
AT1G64260, AT1G64330, AT1G64450, AT1G64490, AT1G64500, AT1G64610, AT1G64618, AT1G64760, AT1G64890, AT1G65010, AT1G65020, AT1G65030, AT1G65050, AT1G65070, AT1G65080, AT1G65210, AT1G65230, AT1G65240, AT1G65342, AT1G65830, AT1G65950, AT1G66020, AT1G66235, AT1G66245, AT1G66475,
AT1G66480, AT1G66540, AT1G66760, AT1G66800, AT1G66820, AT1G66870, AT1G66890, AT1G67035, AT1G67130, AT1G67280, AT1G67300, AT1G67328, AT1G67350, AT1G67360, AT1G67365, AT1G67470, AT1G67570, AT1G67590, AT1G67620, AT1G67640, AT1G67785, AT1G67792, AT1G67820, AT1G67856, AT1G67910,
AT1G67920, AT1G67930, AT1G67950, AT1G68220, AT1G68270, AT1G68340, AT1G68350, AT1G68360, AT1G68470, AT1G68500, AT1G68568, AT1G68570, AT1G68600, AT1G68710, AT1G68770, AT1G68820, AT1G68872, AT1G68875, AT1G68940, AT1G69070, AT1G69080, AT1G69430, AT1G69460, AT1G69485, AT1G69587,
AT1G69900, AT1G70000, AT1G70050, AT1G70150, AT1G70220, AT1G70270, AT1G70350, AT1G70360, AT1G70620, AT1G70640, AT1G70650, AT1G70750, AT1G70880, AT1G70970, AT1G71000, AT1G71180, AT1G71280, AT1G71290, AT1G71350, AT1G71370, AT1G71410, AT1G71420, AT1G71430, AT1G71460, AT1G71470,
AT1G71490, AT1G71500, AT1G71530, AT1G71690, AT1G71730, AT1G71740, AT1G71760, AT1G71780, AT1G71828, AT1G71850, AT1G71865, AT1G71940, AT1G71950, AT1G72070, AT1G72080, AT1G72090, AT1G72100, AT1G72110, AT1G72120, AT1G72160, AT1G72170, AT1G72175, AT1G72240, AT1G72270, AT1G72340,
AT1G72510, AT1G72530, AT1G72810, AT1G72880, AT1G72910, AT1G73020, AT1G73050, AT1G73180, AT1G73320, AT1G73390, AT1G73550, AT1G73560, AT1G73602, AT1G73650, AT1G73655, AT1G73750, AT1G73760, AT1G73875, AT1G73885, AT1G73940, AT1G73970, AT1G74060, AT1G74240, AT1G74250, AT1G74320,
AT1G74330, AT1G74350, AT1G74370, AT1G74390, AT1G74400, AT1G74410, AT1G74470, AT1G74545, AT1G74730, AT1G74770, AT1G74780, AT1G74929, AT1G75000, AT1G75090, AT1G75140, AT1G75170, AT1G75280, AT1G75290, AT1G75295, AT1G75340, AT1G75370, AT1G75388, AT1G75460, AT1G75590, AT1G75600,
AT1G75670, AT1G75710, AT1G75760, AT1G75810, AT1G75860, AT1G75870, AT1G75891, AT1G75900, AT1G76020, AT1G76050, AT1G76140, AT1G76170, AT1G76185, AT1G76200, AT1G76380, AT1G76440, AT1G76450, AT1G76510, AT1G76590, AT1G76620, AT1G76640, AT1G76728, AT1G76740, AT1G76800, AT1G76880,
AT1G76960, AT1G76965, AT1G76970, AT1G77010, AT1G77122, AT1G77170, AT1G77250, AT1G77260, AT1G77270, AT1G77340, AT1G77350, AT1G77405, AT1G77420, AT1G77480, AT1G77550, AT1G77570, AT1G77620, AT1G77680, AT1G77750, AT1G77770, AT1G77780, AT1G77830, AT1G77840, AT1G77880, AT1G77940,
AT1G77992, AT1G78010, AT1G78040, AT1G78060, AT1G78070, AT1G78230, AT1G78265, AT1G78280, AT1G78400, AT1G78450, AT1G78560, AT1G78620, At1g78690p, AT1G78760, AT1G78780, AT1G78840, AT1G78850, AT1G78895, AT1G78910, AT1G78990, AT1G79030, AT1G79070, AT1G79075, AT1G79160, AT1G79170,
AT1G79190, AT1G79290, AT1G79300, AT1G79540, AT1G79570, AT1G79600, AT1G79660, AT1G79780, AT1G79915, AT1G80060, AT1G80130, AT1G80133, AT1G80180, AT1G80230, AT1G80290, AT1G80380, AT1G80470, AT1G80500, AT1G80530, AT1G80580, AT1G80630, AT1G80640, AT1G80745, AT1G80750, AT1G80930,
AT1G80940, AT1G80960, AT2G01023, AT2G01060, AT2G01070, AT2G01220, AT2G01422, AT2G01480, AT2G01580, AT2G01680, AT2G01710, AT2G01720, AT2G01740, AT2G01755, AT2G01790, AT2G01810, AT2G01820, AT2G01900, AT2G01970, AT2G01990, AT2G02023, AT2G02030, AT2G02060, AT2G02061, AT2G02440,
AT2G02510, AT2G02730, AT2G02780, AT2G03230, AT2G03250, AT2G03270, AT2G03310, AT2G03320, AT2G03330, AT2G03360, AT2G03370, AT2G03380, AT2G03490, AT2G03565, AT2G03690, AT2G03740, AT2G03822, AT2G04080, AT2G04090, AT2G04100, AT2G04190, AT2G04230, AT2G04235, AT2G04280, AT2G04480,
AT2G04495, AT2G04790, AT2G04900, AT2G05500, AT2G05510, AT2G05590, AT2G05632, AT2G05752, AT2G05755, AT2G05765, AT2G05812, AT2G05830, AT2G05910, AT2G05920, AT2G06000, AT2G06040, AT2G07360, AT2G07687, AT2G07750, AT2G10602, AT2G10920, AT2G10921, AT2G10950, AT2G11462, AT2G11890,
AT2G12461, AT2G12462, AT2G13422, AT2G13440, AT2G13690, AT2G13960, AT2G14045, AT2G14070, AT2G14255, AT2G14520, AT2G14660, AT2G14692, AT2G14830, AT2G14846, AT2G14870, AT2G14910, AT2G15345, AT2G15440, AT2G15560, AT2G15580, AT2G15630, AT2G15695, AT2G15830, AT2G15950, AT2G15960,
AT2G16230, AT2G16240, AT2G16290, AT2G16360, AT2G16592, AT2G16595, AT2G16660, AT2G16750, AT2G16790, AT2G16800, AT2G16890, AT2G16900, AT2G16990, AT2G17020, AT2G17030, AT2G17140, AT2G17340, AT2G17556, AT2G17630, AT2G17660, AT2G17670, AT2G17705, AT2G17845, AT2G17930, AT2G17940,
AT2G17970, AT2G17972, AT2G18190, AT2G18193, AT2G18340, AT2G18520, AT2G18560, AT2G18620, AT2G18720, AT2G18770, AT2G18780, AT2G18900, AT2G19146, AT2G19240, AT2G19310, AT2G19350, AT2G19410, AT2G19440, AT2G19460, AT2G19572, AT2G19630, AT2G19780, AT2G20250, AT2G20330, AT2G20360,
AT2G20465, AT2G20635, AT2G20723, AT2G20760, AT2G20780, AT2G20784, AT2G20830, AT2G20835, AT2G20940, AT2G21030, AT2G21040, AT2G21045, AT2G21130, AT2G21180, AT2G21187, AT2G21195, AT2G21237, AT2G21290, AT2G21300, AT2G21420, AT2G21440, AT2G21480, AT2G21520, AT2G21640, AT2G21690,
AT2G21700, AT2G21760, AT2G21780, AT2G21930, AT2G21960, AT2G22080, AT2G22241, AT2G22270, AT2G22280, AT2G22345, AT2G22420, AT2G22425, AT2G22530, AT2G22590, AT2G22600, AT2G22795, AT2G22890, AT2G22900, AT2G22960, AT2G23060, AT2G23070, AT2G23100, AT2G23110, AT2G23118, AT2G23120,
AT2G23348, AT2G23390, AT2G23400, AT2G23672, AT2G23755, AT2G23820, AT2G23840, AT2G23985, AT2G24030, AT2G24060, AT2G24230, AT2G24280, AT2G24300, AT2G24410, AT2G24480, AT2G24560, AT2G24615, AT2G24650, AT2G24681, AT2G24683, AT2G24945, AT2G25130, AT2G25200, AT2G25355, AT2G25460,
AT2G25520, AT2G25530, AT2G25570, AT2G25625, AT2G25690, AT2G25697, AT2G25760, AT2G25800, AT2G25964, AT2G26030, AT2G26050, AT2G26135, AT2G26210, AT2G26390, AT2G26511, AT2G26600, AT2G26690, AT2G26840, AT2G27090, AT2G27360, AT2G27385, AT2G27390, AT2G27430, AT2G27480, AT2G27500,
AT2G27505, AT2G27535, AT2G27630, AT2G27660, AT2G27680, AT2G27750, AT2G27790, AT2G27830, AT2G28010, AT2G28040, AT2G28050, AT2G28085, AT2G28090, AT2G28105, AT2G28130, AT2G28400, AT2G28430, AT2G28440, AT2G28450, AT2G28460, AT2G28600, AT2G28625, AT2G28720, AT2G28780, AT2G28790,
AT2G28920, AT2G29150, AT2G29263, AT2G29520, AT2G29620, AT2G29654, AT2G29670, AT2G29679, AT2G30150, AT2G30300, AT2G30320, AT2G30350, AT2G30505, AT2G30560, AT2G30680, AT2G30830, AT2G30840, AT2G31005, AT2G31010, AT2G31018, AT2G31140, AT2G31218, AT2G31220, AT2G31410, AT2G31560,
AT2G31725, AT2G31920, AT2G31930, AT2G31940, AT2G31945, AT2G32040, AT2G32070, AT2G32170, AT2G32190, AT2G32220, AT2G32310, AT2G32340, AT2G32350, AT2G32415, AT2G32600, AT2G32630, AT2G32645, AT2G32820, AT2G33000, AT2G33051, AT2G33180, AT2G33260, AT2G33280, AT2G33300, AT2G33400,
AT2G33410, AT2G33420, AT2G33430, AT2G33550, AT2G33630, AT2G33640, AT2G33655, AT2G33690, AT2G33705, AT2G33780, AT2G33847, AT2G33850, AT2G33855, AT2G34100, AT2G34210, AT2G34224, AT2G34230, AT2G34290, AT2G34300, AT2G34357, AT2G34360, AT2G34370, AT2G34380, AT2G34530, AT2G34580,
AT2G34585, AT2G34590, AT2G34700, AT2G34810, AT2G34910, AT2G34930, AT2G34970, AT2G35120, AT2G35208, AT2G35410, AT2G35450, AT2G35460, AT2G35470, AT2G35480, AT2G35540, AT2G35605, AT2G35615, AT2G35760, AT2G35765, AT2G35830, AT2G35840, AT2G35880, AT2G35900, AT2G35920, AT2G35970,
AT2G36030, AT2G36090, AT2G36130, AT2G36140, AT2G36145, AT2G36220, AT2G36240, AT2G36260, AT2G36300, AT2G36320, AT2G36570, AT2G36571, AT2G36580, AT2G36600, AT2G36630, AT2G36632, AT2G36650, AT2G36670, AT2G36695, AT2G36710, AT2G36810, AT2G36815, AT2G36854, AT2G36881, AT2G36895,
AT2G37020, AT2G37110, AT2G37195, AT2G37200, AT2G37240, AT2G37310, AT2G37320, AT2G37362, AT2G37478, AT2G37480, AT2G37540, AT2G37555, AT2G37580, AT2G37585, AT2G37730, AT2G37750, AT2G37780, AT2G37810, AT2G37820, AT2G37890, AT2G37980, AT2G38010, AT2G38025, AT2G38030, AT2G38100,
AT2G38330, AT2G38350, AT2G38365, AT2G38430, AT2G38600, AT2G38630, AT2G38660, AT2G38690, AT2G38695, AT2G38730, AT2G38780, AT2G38800, AT2G38870, AT2G39020, AT2G39100, AT2G39280, AT2G39360, AT2G39415, AT2G39420, AT2G39520, AT2G39530, AT2G39540, AT2G39600, AT2G39630, AT2G39650,
AT2G39670, AT2G39710, AT2G39725, AT2G39865, AT2G39870, AT2G40050, AT2G40116, AT2G40130, AT2G40200, AT2G40233, AT2G40270, AT2G40280, AT2G40290, AT2G40400, AT2G40450, AT2G40460, AT2G40560, AT2G40600, AT2G40760, AT2G40765, AT2G40770, AT2G40780, AT2G40800, AT2G40860, AT2G40935,
AT2G41040, AT2G41120, AT2G41130, AT2G41160, AT2G41170, AT2G41178, AT2G41225, AT2G41231, AT2G41312, AT2G41342, AT2G41470, AT2G41550, AT2G41600, AT2G41610, AT2G41640, AT2G41710, AT2G41760, AT2G41770, AT2G41780, AT2G41800, AT2G41810, AT2G41870, AT2G42080, AT2G42150, AT2G42170,
AT2G42230, AT2G42240, AT2G42270, AT2G42290, AT2G42300, AT2G42310, AT2G42320, AT2G42390, AT2G42425, AT2G42450, AT2G42520, AT2G42550, AT2G42560, AT2G42650, AT2G42670, AT2G42690, AT2G42700, AT2G42770, AT2G42780, AT2G42910, AT2G42920, AT2G42970, AT2G42975, AT2G43110, AT2G43137,
AT2G43138, AT2G43140, AT2G43150, AT2G43160, AT2G43210, AT2G43235, AT2G43300, AT2G43440, AT2G43445, AT2G43460, AT2G43490, AT2G43500, AT2G43540, AT2G43550, AT2G43580, AT2G43590, AT2G43620, AT2G43630, AT2G43700, AT2G43760, AT2G43780, AT2G43890, AT2G43930, AT2G44040, AT2G44060,
AT2G44210, AT2G44220, AT2G44255, AT2G44260, AT2G44290, AT2G44370, AT2G44390, AT2G44400, AT2G44410, AT2G44630, AT2G44640, AT2G44660, AT2G44700, AT2G44730, AT2G44735, AT2G44800, AT2G44860, AT2G44870, AT2G44970, AT2G45040, AT2G45126, AT2G45161, AT2G45260, AT2G45290, AT2G45320,
AT2G45340, AT2G45403, AT2G45434, AT2G45460, AT2G45520, AT2G45530, AT2G45540, AT2G45590, AT2G45610, AT2G45620, AT2G45685, AT2G45700, AT2G45710, AT2G45730, AT2G45780, AT2G45820, AT2G45860, AT2G45930, AT2G45940, AT2G45990, AT2G46120, AT2G46140, AT2G46160, AT2G46200, AT2G46290,
AT2G46308, AT2G46490, AT2G46520, AT2G46535, AT2G46620, AT2G46630, AT2G46662, AT2G46900, AT2G46915, AT2G47020, AT2G47115, AT2G47280, AT2G47330, AT2G47340, AT2G47380, AT2G47530, AT2G47550, AT2G47610, AT2G47680, AT2G47690, AT2G47710, AT2G47720, AT2G47830, AT2G47844, AT2G47850,
AT2G47890, AT2G47960, AT2G48000, AT2G48075, AT2G48080, AT2G48130, AT3G01060, AT3G01085, AT3G01142, AT3G01160, AT3G01170, AT3G01210, AT3G01311, AT3G01325, AT3G01327, AT3G01360, AT3G01380, AT3G01430, AT3G01450, AT3G01520, AT3G01560, AT3G01572, AT3G01620, AT3G01630, AT3G01660,
AT3G01705, AT3G01720, AT3G01760, AT3G01790, AT3G01800, AT3G01810, AT3G01820, AT3G01830, AT3G01850, AT3G01860, AT3G01920, AT3G01930, AT3G01940, AT3G01950, AT3G01960, AT3G02080, AT3G02120, AT3G02190, AT3G02200, AT3G02250, AT3G02270, AT3G02290, AT3G02370, AT3G02420, AT3G02480,
AT3G02555, AT3G02560, AT3G02590, AT3G02640, AT3G02645, AT3G02650, AT3G02700, AT3G02710, AT3G02740, AT3G02750, AT3G02760, AT3G02790, AT3G02900, AT3G02930, AT3G02960, AT3G03080, AT3G03100, AT3G03130, AT3G03140, AT3G03150, AT3G03160, AT3G03230, AT3G03240, AT3G03270, AT3G03280,
AT3G03320, AT3G03330, AT3G03341, AT3G03350, AT3G03370, AT3G03405, AT3G03410, AT3G03420, AT3G03500, AT3G03580, AT3G03610, AT3G03847, AT3G03852, AT3G03870, AT3G03890, AT3G03920, AT3G03990, AT3G04000, AT3G04040, AT3G04140, AT3G04160, AT3G04270, AT3G04350, AT3G04410, AT3G04525

Regulon: CEJ1 binding targets
Family: AP2EREBP
Product: cooperatively regulated by ethylene and jasmonate 1
GEO sample: GSM1925063
